GO term: enzyme activator activity
Species: Gallus gallus
Database: Gene Ontology annotations
Description: A molecular function regulator that increases a catalytic activity.
Identifier: GO:0008047
Parent terms: is a enzyme regulator activity; is a molecular function activator activity
Child terms with annotated genes: GTPase activator activity (214); acetyltransferase activator activity (8); cyclase activator activity (7); superoxide-generating NADPH oxidase activator activity (7); peptidase activator activity (30); kinase activator activity (99); phosphatase activator activity (18); DNA polymerase processivity factor activity (2); tyrosine 3-monooxygenase activator activity (1); L-dopa decarboxylase activator activity (1); ornithine decarboxylase activator activity (1); phosphatidylcholine-sterol O-acyltransferase activator activity (3); lipase activator activity (11); ubiquitin-protein transferase activator activity (7); recombinase activator activity (1); guanyl nucleotide exchange factor activator activity (5)
Aspect: molecular function
Further genes annotated only to more specific terms: 398
Evidence codes: IBA biological aspect of ancestor; IEA electronic annotation; ISS sequence or structural similarity

Genes annotated directly (3):
- BCAS3 (BCAS3, microtubule associated cell migration factor): enables, IBA; IEA
- ARL1 (ADP ribosylation factor like GTPase 1): enables, ISS
- EED (embryonic ectoderm development): enables, IBA; IEA

Genes annotated directly: enables, IEA (30):
SDHAF4, GPR158, A0A8V0X2W5, LTC4S, SUZ12, DCP1B, NCOR2, MGST2, DCP1A, CLPS, MSH2, ABL2, WDR4, A0A8V0YWF9, NANOS1, CFLAR, ALOX5AP, SLX4, TIMELESS, COQ9, COQ8A, KAT2B, PARP1, RACK1, SFRP2,
SIRT1, PRKCE, ABL1, PARK7, GM2A

Genes annotated directly: enables, IBA (4):
WRNIP1, ACBD6, MID1IP1, UTP14A
